Organism: Homo sapiens
Source: DISEASES (Jensen lab), knowledge channel; confidence from 1 to 5

Genes annotated directly (3):
- PDCD10 (programmed cell death 10): confidence 5, MedlinePlus
- CCM2 (CCM2 scaffold protein): confidence 5, MedlinePlus
- KRIT1 (KRIT1 ankyrin repeat containing): confidence 5, MedlinePlus

Term: cerebral cavernous malformation
A cerebrovascular disease that is characterized by dilated blood-filled capillaries lacking structural support.
Identifier: DOID:0060669
Synonyms: brain cavernous hemangioma; brain cavernous hemangiomas; CAM; Cavernous Angioma, Central Nervous System; Cavernous Angiomatous Malformation; cavernous angiomatous malformations
Parent terms: is a cavernous hemangioma; is a central nervous system hemangioma; is a cerebrovascular disease; is a Central Nervous System Vascular Malformations
